Organism: Danio rerio
Source: Alliance of Genome Resources disease annotations
Evidence codes: IEA electronic annotation

Associated genes (1):
- abca7 (ATP binding cassette subfamily A member 7): implicated via orthology, IEA based on ABCA7 (Hsa)

Disease: Alzheimer's disease 9
An Alzheimer's disease that has material basis in heterozygous mutation in the ABCA7 gene on chromosome 19p13.3.
Identifier: DOID:0111364
Synonyms: ABCA7-related condition; AD9; Alzheimer's disease 9, late onset; Alzheimer disease 9; Alzheimer disease 9, late-onset
Parent terms: is a autosomal dominant disease; is a Alzheimer's disease
